endoplasmic reticulum
Drosophila melanogaster, FlyBase phenotype annotations (phenotypic class, or the anatomical structure affected)

Genes whose perturbation gives this phenotype (33):
- Pink1 (PTEN-induced putative kinase 1): Pink1<B9> (larval stage) PMID:37626046; Pink1<B9> (adult stage) PMID:27336715
- jagn (jagunal): jagn<Q21X> (germ-line clone) PMID:17389229
- Cisd2 (CDGSH iron sulfur domain 2): Cisd<KO> (larval stage) PMID:37626046
- Ubqn (Ubiquilin): Ubqn<1> (adult stage, somatic clone) PMID:30804504; Ubqn<1> (somatic clone, third instar larval stage) PMID:30804504
- Sec23 (Secretory 23): Sec23<9G> (late embryonic stage) PMID:20520821
- Sar1 (Secretion-associated Ras-related 1): Sar1<28> (late embryonic stage) PMID:20520821
- atl (atlastin): atl<1> PMID:19633650; atl<R192Q> (third instar larval stage) PMID:33177972; atl<C350R> (third instar larval stage) PMID:33177972; 3 more
- alphaCOP (Coat Protein (coatomer) alpha): αCOP<2750> (adult stage, decreased number, somatic clone) PMID:37498742
- Ankle2 (Ankle2): Ankle2<A> (third instar larval stage) PMID:31735666
- Rtnl1 (Reticulon-like1): Rtnl1<1.W> (third instar larval stage) PMID:28742022; Rtnl1<1.W> (decreased number, larval stage) PMID:36952540; Rtnl1<18> (decreased number, larval stage) PMID:36952540
- Vap33 (VAMP-associated protein 33kDa): Vap33<Δ31> PMID:24271015
- Arl6IP1 (ADP-ribosylation factor-like 6 interacting protein 1): Arl6IP1<KO2> (third instar larval stage) PMID:35346366; Arl6IP1<KO1> (third instar larval stage) PMID:35346366
- Xport-A (exit protein of rhodopsin and TRP A): Xport-A<1> PMID:22099462
- park (parkin): park<25> (adult stage) PMID:27336715; park<1> (larval stage) PMID:37626046
- EMC3 (ER membrane protein complex subunit 3): EMC3<Δ4> PMID:25715730; EMC3<e02662> PMID:25715730
- hts (hu li tai shao): hts<1> PMID:15292454
- TER94 (Transitional endoplasmic reticulum 94): TER94<03775> PMID:10656772
- Marf (Mitochondrial assembly regulatory factor): Marf<B> PMID:25313867
- ninaE (neither inactivation nor afterpotential E): ninaE<D1> PMID:21693198; ninaE<318> PMID:22099462
- Sec22 (Secretory 22): Sec22<ERM1> (somatic clone) PMID:25670863; Sec22<ERM1> (progressive, somatic clone) PMID:25670863
- Torsin (torsin): Torsin<KO78> (third instar larval stage) PMID:27453503
- GPHR (Golgi pH Regulator): GPHR<k34> PMID:24357227
- fh (frataxin): fh<1> (adult stage, somatic clone) PMID:27343351
- Vps13D (Vacuolar protein sorting 13D): Vps13D<ΔUBA> (prepupal stage) PMID:34019822
- Cnx99A (Calnexin 99A): Cnx99A<1> PMID:16423697
- gammaCOP (Coat Protein (coatomer) gamma): γCOP<Δ114> PMID:18398480
- iPLA2-VIA (calcium-independent phospholipase A2 VIA): iPLA2-VIA<null> (third instar larval stage) PMID:31548400; iPLA2-VIA<null> (adult stage) PMID:31548400
- Sec24CD (Secretory 24CD): Sec24CD<IP> (late embryonic stage) PMID:20520821
- Gos28 (Golgi SNARE, 28 kDa): Gos28<1> PMID:25261468
- Syx5 (Syntaxin 5): Syx5<EP2313> (adult stage) PMID:25670863
- pcx (pecanex): pcx<3> (maternal effect) PMID:22190636
- ninaA (neither inactivation nor afterpotential A): ninaA<3> (adult stage) PMID:1913822; ninaA<3> PMID:25002678
- PAPLA1 (Phosphatidic Acid Phospholipase A1): PAPLA1<2-1397>
